Organism: Mus musculus
Source: miEAA, miRWalk GO mature

microRNAs (20):
- mmu-miR-34b-5p
- mmu-miR-149-5p
- mmu-miR-181a-5p
- mmu-miR-223-3p
- mmu-miR-9-5p
- mmu-miR-758-3p
- mmu-miR-425-5p
- mmu-miR-362-5p
- mmu-miR-340-5p
- mmu-miR-7b-5p
- mmu-miR-301b-3p
- mmu-miR-541-5p
- mmu-miR-190a-5p
- mmu-miR-124-3p
- mmu-miR-324-3p
- mmu-miR-297a-5p
- mmu-miR-26a-5p
- mmu-miR-17-5p
- mmu-miR-15a-5p
- mmu-miR-24-3p

microRNA set: GO0072659 protein localization in plasma membrane
